Proliferative cell, Prostate
Mus musculus, CellMarker 2.0

Papers: Regenerative potential of prostate luminal cells revealed by single-cell analysis. Science (New York, N.Y.) 2020 (PMID 32355025)
Tissue: Prostate
Condition: normal

Marker genes (1):
- Mki67 (antigen identified by monoclonal antibody Ki 67): reported as Ki67; experiment (PMID 32355025)
